Organism: Homo sapiens
Source: Enrichr library Rummagene signatures
Set type: gene sets mined from supplementary tables of open-access papers
Resource: https://rummagene.com/

Labelled down (32):
VAMP3, MBNL1, CACNB4, TBC1D10C, SLITRK5, PRKG2, SYP, ESR1, NR3C1, CPEB3, ADCY1, NEURL1, PPARGC1A, BDNF, MYH7B, CDH3, MBNL2, CLASP2, PHF21A, KMT2A, HAP1, H1-6, IGF2BP2, ABL2, HCFC1,
PPP1R9A, APPL1, MBNL3, F2, BSCL2, TNIK, MKNK1

Gene set: PMC5596332-mmc3.xlsx-F IE-Down-Unnamed 0
Study: PMC5596332
